Gene-disease associations from all sources, text mining included, DisGeNET
Organism: Homo sapiens

Dermatitis, Atopic, 2: FLG, FLG-AS1
Dermatitis, Photoallergic: AGPS
Dermatofibrosarcoma Protuberans, Myxoid: PDGFB
Dermatoglyphs - skin lines: AQP5, SLC14A1, SMARCAD1
Dermatological manifestations of systemic disorders: ATRX, DAXX, GSN
Dermatomyofibroma: COL1A1
Dermatopathia pigmentosa reticularis: KRT14, TARDBP, C9orf72
Dermatophilosis due to Dermatophilus congolensis: SHARPIN
Dermatosis Papulosa Nigra: FGFR3, PIK3CA
Dermoid choristoma of eye proper: SALL1, KRAS, SALL4
Dermoid cyst of ovary: FOXO3, MSH3, POMC
Dermoids of cornea: CD44
Descemet's membrane fold: COL8A2
Descending perineum syndrome: ABCC6, COL1A1, FOXC1, PAK3
Descending thoracic aortic dissection: FBN1
Desmin related myopathy with Mallory body-like inclusions: SELENON
Desmoid Tumor Caused By Somatic Mutation: APC, CTNNB1
Desmoid disease, hereditary: APC, CTNNB1
Desmoplastic Neurotropic Melanoma: NF1
Desmoplastic ameloblastoma: JAG1, JAG2, MDM2, NOTCH1, NOTCH4
Desmoplastic cerebral astrocytoma of infancy: TP53
Desmoplastic fibroblastoma: ACTB, CD34, VIM, FOSL1, AMACR
Desmoplastic infantile astrocytoma: BRAF, DIAPH2, LIF, PTPN11, HDAC6
Desmoplastic infantile astrocytoma and ganglioglioma: TP53
Desmoplastic infantile ganglioglioma: TP53, BRAF, DES, DIAPH2, LIF
Desmoplastic mesothelioma: GATA3
Desmoplastic spindle and epithelioid cell melanocytic nevus of skin: BRAF
Desmoplastic trichoepithelioma: EGFR, KRT19, MYB
Desmosterolosis: DHCR24, DHCR7
Desquamative gingivitis: MMP9
Determination of Death: APOA1, BCHE
Deuteranopia: TEX28, OPN1MW, OPN1LW
Developmental Coxa Vara: FN1
Developmental Delay, Epilepsy, and Neonatal Diabetes: KCNJ11, ABCC8, INS, PTF1A
Developmental Porencephaly: COL4A1, COL4A2
Developmental and speech delay due to SOX5 deficiency: SOX5
Developmental arithmetic disorder: APP, TERT
Developmental delay, mild: KIF1A
Developmental failure of fusion: DAG1, KAT6B, ZC4H2, LRMDA, OSR1
Developmental stagnation at onset of seizures: SCN8A, CDKL5, ST3GAL5
